microRNA set: negative regulation of dendritic spine development (GO:0061000)
Species: Rattus norvegicus
Database: miEAA, GO Annotations indirect mature

microRNAs (1):
rno-miR-132-3p
